# Monocyte, Lung, Renal adenocarcinoma

Organism: Mus musculus
Source: CellMarker 2.0
Tissue: Lung
Condition: Renal adenocarcinoma

Marker genes (4):
- Ifitm3 (interferon induced transmembrane protein 3): experiment (PMID 34133923)
- Ly6c1 (lymphocyte antigen 6 family member C1): experiment (PMID 34133923)
- Ly6c2 (lymphocyte antigen 6 family memberC2): experiment (PMID 34133923)
- Plac8 (placenta-specific 8): experiment (PMID 34133923)

Cell Ontology: CL:0000576
Papers: Tumor vessel co-option probed by single-cell analysis. Cell reports 2021 (PMID 34133923)
